Organism: Homo sapiens
Source: Harmonizome dataset TISSUES Curated Tissue Protein Expression Evidence Scores
Set type: tissue
Association: protein-tissue associations by integrating evidence from manual literature curation
Measurement: association by literature curation

Genes (66):
VHL, NEDD9, HSP90AA1, ECI2, RBM5, PTPMT1, RBCK1, DNAJA2, ZNF345, TP53BP2, LDHA, RPLP2, SPECC1L, NUB1, CA9, RLIM, RBPJ, TRIP10, NEK1, LDHB, TRMT10C, MESD, CA12, YIPF2, YTHDF2,
GCC2, BCR, ZC3H14, LYSMD4, SUCLA2, PFKFB3, NIBAN1, FBXO9, CTNNA1, CACTIN, CCT8, ZNF608, MED6, NCOA1, ST13, IGBP1, ZRSR2, PHF11, PPP2R5C, AXIN1, KLHL12, UBE3A, NDUFV3, USH1C, STK11,
MAPK14, CRYAB, PLAAT3, IL13RA2, STX4, RABEP1, AARS1, NRG1, EPHB2, BRAP, SCAF11, LIMS1, ROCK1, GAL3ST1, STIP1, LMNA

Gene list: kidney cancer cell
A cell of benign or cancerous growth originating from kidney tissue (for example renal cell carcinoma, hypernephroma). (BRENDA Tissue and Enzyme Source Ontology, BTO_0000680)
